Organism: Homo sapiens
Source: MSigDB 2026.2.Hs, GO cellular component

Members (205):
CCN2, AEBP1, FBLN7, VWA1, EGFLAM, CRELD2, HMCN1, SMOC2, CDCP2, EFEMP1, CRIM1, COL26A1, COL16A1, LOXL1, SLIT3, SLIT1, COL8A1, HSPG2, MATN3, ADAMTSL3, GLDN, THBS1, LTBP4, FBN2, MMRN2,
BSPH1, COL18A1, LOXL3, LOXL2, DSPP, LGI1, MEPE, IGFBP7, TINAG, MFAP2, TNR, RSPO1, FN1, COL14A1, EDIL3, EYS, PXDNL, COL20A1, NDNF, CILP2, TGFBI, VWA3B, HMCN2, DPT, OTOG,
FGA, SNED1, SPARC, ANOS1, EMILIN2, VWA5B1, MFAP5, VWDE, VWA7, CCN6, COL6A2, LGI4, ADAMTSL4, COL1A2, SVEP1, COL9A3, SBSPON, IGFBP5, ABI3BP, TINAGL1, POMZP3, COL1A1, LTBP3, COL11A1, LTBP2,
TECTA, MFAP1, THBS2, LGI2, MFAP4, PCOLCE, FGL2, CCN1, EMILIN1, FBLN1, CCN5, POSTN, COL5A1, LTBP1, COMP, MATN2, IGFBP3, FNDC1, FNDC7, EMID1, VIT, OIT3, ELN, SPP1, COL5A2,
VWA2, VWA5A, ZP3, CRISPLD2, TNC, SRPX2, COL27A1, SPON1, DMP1, ZP4, COL11A2, COCH, FBLN5, PXDN, COL5A3, TNXB, RSPO2, LRG1, DCN, VWF, BGN, COL3A1, RSPO3, SPARCL1, COL22A1,
LOX, IGFBP4, FNDC8, COL21A1, THSD4, BGLAP, IGFBP1, AMELX, THBS3, CCN3, VCAN, MATN4, ECM1, IBSP, SRPX, DMBT1, FGL1, COL10A1, TNFAIP6, THBS4, MXRA5, CILP, FGG, OTOL1, VWA3A,
IGFBP2, BMPER, KCP, TSPEAR, TNN, ZPLD1, COL2A1, MGP, SLIT2, FBLN2, MATN1, GAS6, COL9A1, ADIPOQ, LOXL4, AMELY, EMILIN3, COL24A1, LGI3, IGFBP6, MMRN1, IGFBPL1, COL8A2, TNXA, ADAMTSL5,
RSPO4, VTN, VWA5B2, CCN4, COL6A3, FBN1, MFAP3, MFGE8, NELL2, SPON2, ZP2, IGFALS, RELN, AMBN, COL12A1, LUM, IGSF10, PCOLCE2, COL6A1, ELSPBP1, COL9A2, CRELD1, FBN3, FGB, VWCE,
TECTB, ZP1, EFEMP2, SMOC1, CTHRC1

Gene list: GOCC_SOLID_PHASE_OF_INTERSTITIAL_MATRIX
solid phase of interstitial matrix
Exact source: GO:0140151
